# RPSC

Organism: Escherichia coli K-12
Source: Enrichr library PPI Hub Proteins
Set type: proteins that physically interact with the named protein or belong to its complex
Resource: http://amp.pharm.mssm.edu/X2K

Genes (195):
yjfI kdsA cspD hscA rplC hyaF alkA rpmA ymjA rimO ybcJ rpsI rpsP yggI mqsR holA ndh trxA rpoN rsmC fkpB rlmL lpxL pinR tsaE
nikE rluF yafP plsB gltX fixA ydiH ybjX rcnR rsgA yciH rpsS ynaE dnaA topA speA wcaA gatD topB ygiC nusA lpxD rplK spoT rplW
hycI priA yceD hfq rpsO cspB mtfA wcaK yqgF rplD rluC flxA yhbQ cspG rhlB ymgA rpsE smg fabZ priB fis yacL nusG yggL dnaC
birA yneG selB cspC grxD thrS TUF ada higA rluE fimB rcsB iclR yfdS rpsD rnr mutY ybeY deaD dcm trmB ynjA rpsM pyrH gadW
uvrC cobB ydiZ ppa obgE ymfD melR rpoB fliA waaG infA recG fldB cbpA btuE ilvA prs rluB ygfF rplQ rne ybeZ rplB cra recO
smpB rng dam minC pnp trpE rppH waaF rpoC glnA rpsF yhcO rplM ftsA opgG rlmN trpR SPR hrpA mug ycgL cbrC ihfB rpoA lon
ulaR yfjF acpS rnpA rnhA diaA ypjB mdtN rplP rlmM sspB waaY casA roxA hslO ycgY ypeA srmB rplJ ychJ glpX rpsG yfcZ accB usg
cspA rlhA mukB secB glmU cutA der hscC dcyD pssA infC trpS yjaA yfiF ydiE tig lysU glyQ rpoD hslR
